Organism: Danio rerio
Source: FishEnrichr library GO Biological Process 2018
Set type: genes annotated to a Gene Ontology biological process

Genes (26):
- cdkn1ba (cyclin dependent kinase inhibitor 1Ba)
- cdkn1bb (cyclin dependent kinase inhibitor 1Bb)
- cpeb1b (cytoplasmic polyadenylation element binding protein 1b)
- cpeb4a (cytoplasmic polyadenylation element binding protein 4a)
- glra1 (glycine receptor, alpha 1)
- glra2 (glycine receptor, alpha 2)
- glra3 (glycine receptor, alpha 3)
- glra4a (glycine receptor, alpha 4a)
- glra4b (glycine receptor, alpha 4b)
- glrba (glycine receptor, beta a)
- glrbb (glycine receptor, beta b)
- gprc6a (G protein-coupled receptor, class C, group 6, member A)
- lamtor2 (late endosomal/lysosomal adaptor, MAPK and MTOR activator 2)
- lamtor3 (late endosomal/lysosomal adaptor, MAPK and MTOR activator 3)
- lamtor4 (late endosomal/lysosomal adaptor, MAPK and MTOR activator 4)
- rptor (regulatory associated protein of MTOR, complex 1)
- rraga (Ras-related GTP binding A)
- rragca (Ras-related GTP binding Ca)
- rragcb (Ras-related GTP binding Cb)
- rragd (ras-related GTP binding D)
- sesn1 (sestrin 1)
- sesn2 (sestrin 2)
- sesn3 (sestrin 3)
- sh3bp4a (SH3-domain binding protein 4a)
- si:zfos-80g12
- slc38a9 (solute carrier family 38 member 9)

Gene list: response to amino acid (GO:0043200)
